Organism: Mus musculus
Source: Gene Ontology annotations
Aspect: biological process
Evidence codes: IDA direct assay; IEA electronic annotation; IGI genetic interaction; ISO sequence orthology

Genes annotated directly (4):
- Agtr1a (angiotensin II receptor, type 1a): acts upstream of or within, IGI with Rbm10 (regulates smooth muscle cell apoptotic process) PMID:19508861
- Rbm10 (RNA binding motif protein 10): acts upstream of or within, IGI with Agtr1a (regulates smooth muscle cell apoptotic process) PMID:19508861
- Pde1a (phosphodiesterase 1A, calmodulin-dependent): involved in, ISO; IEA
- Sirt1 (sirtuin 1): involved in, IDA PMID:17098745

Further genes annotated to more specific terms (32):
Ifng, Gria4, Foxo1, Stk4, Il12b, Map2k5, Esr1, Adcy10, Atf4, E2f3, Pdcd4, Cftr, Lrp6, Pparg, Slc7a5, Bag1, Grp, Cdkn2a, Mfn2, Il12a, Dnmt1, Lypd3, Igf1, Rbpj, Sod2,
Stub1, Mapk7, Gsk3b, Dipk2a, Apoh, Arrb2, Edn1

GO term: regulation of smooth muscle cell apoptotic process
Any process that modulates the frequency, rate, or extent of smooth muscle cell apoptotic process.
Identifier: GO:0034391
Synonyms: regulation of SMC apoptosis
Parent terms: is a regulation of muscle cell apoptotic process
Regulates: regulates smooth muscle cell apoptotic process
Child terms with annotated genes: negative regulation of smooth muscle cell apoptotic process (18); positive regulation of smooth muscle cell apoptotic process (17); regulation of vascular associated smooth muscle cell apoptotic process (13)
